Organism: Rattus norvegicus
Source: Gene Ontology annotations
Aspect: biological process
Evidence codes: IBA biological aspect of ancestor; IDA direct assay; IEA electronic annotation; ISO sequence orthology; ISS sequence or structural similarity

Genes annotated directly (4):
- Afm (afamin): involved in, ISS; IBA; ISO
- Ttpa (alpha tocopherol transfer protein): involved in, ISS; IBA; ISO
- Apoa1 (apolipoprotein A1): involved in, ISO
- Npc1l1 (NPC1 like intracellular cholesterol transporter 1): involved in, IDA PMID:18403720; ISO

Genes annotated directly: involved in, IEA (4):
- Gc
- Slc19a1 (solute carrier family 19 member 1)
- Slc19a2 (solute carrier family 19 member 2)
- Slc19a3 (solute carrier family 19 member 3)

Further genes annotated to more specific terms (48):
Abcc1 Abcc5 Abcd4 Abcg2 Abcg3l2 Abcg3l4 Amn Cblif Cd320 Cubn Folr1 Folr2 Gbp6 Lmbrd1 Lrp2 Rbp4 Rtbdn Scarb1 Selenon Slc22a1 Slc22a14 Slc22a2 Slc23a1 Slc23a2 Slc25a19
Slc25a19l1 Slc27a1 Slc2a1 Slc2a10 Slc2a2 Slc2a3 Slc2a4 Slc2a5 Slc2a7 Slc2a8 Slc2a9 Slc35f3 Slc44a4 Slc46a1 Slc47a1 Slc49a4 Slc52a2 Slc52a3 Slc5a6 Slco5a1 Stra6l Tcn2 Tmem237

GO term: vitamin transport
The directed movement of vitamins into, out of or within a cell, or between cells, by means of some agent such as a transporter or pore. A vitamin is one of a number of unrelated organic substances that occur in many foods in small amounts and that are necessary in trace amounts for the normal metabolic functioning of the body.
Identifier: GO:0051180
Parent terms: is a transport
Child terms with annotated genes: biotin transport (3); folic acid transport (6); thiamine transport (10); cobalamin transport (8); vitamin B6 transport (3); riboflavin transport (9); vitamin transmembrane transport (22); dehydroascorbic acid transport (10); vitamin A transport (2)
